# Mucosal Immune Response (GO:0002385)

Organism: Homo sapiens
Source: Enrichr library GO Biological Process 2026
Set type: genes annotated to a Gene Ontology biological process
Resource: http://www.geneontology.org/

Genes (35):
- H2BC12 (H2B clustered histone 12)
- H2BC26 (H2B clustered histone 26)
- PIGR (polymeric immunoglobulin receptor)
- FFAR2 (free fatty acid receptor 2)
- H2BC13 (H2B clustered histone 13)
- OTUD7B (OTU deubiquitinase 7B)
- H2BC17 (H2B clustered histone 17)
- CAMP (cathelicidin antimicrobial peptide)
- FAU (FAU ubiquitin like and ribosomal protein S30 fusion)
- DEFA3 (defensin alpha 3)
- CLDN2 (claudin 2)
- H2BC14 (H2B clustered histone 14)
- RNASE2 (ribonuclease A family member 2)
- FFAR3 (free fatty acid receptor 3)
- RPL39 (ribosomal protein L39)
- RAB17 (RAB17, member RAS oncogene family)
- NOS2 (nitric oxide synthase 2)
- H2BC15 (H2B clustered histone 15)
- H2BC12L (H2B clustered histone 12 like)
- H2BC11 (H2B clustered histone 11)
- DEFA1 (defensin alpha 1)
- H2BC9 (H2B clustered histone 9)
- RNASE3 (ribonuclease A family member 3)
- APOA4 (apolipoprotein A4)
- H2BC5 (H2B clustered histone 5)
- DEFB1 (defensin beta 1)
- H2BC18 (H2B clustered histone 18)
- H2BC3 (H2B clustered histone 3)
- H2BC21 (H2B clustered histone 21)
- LTF (lactotransferrin)
- IFNLR1 (interferon lambda receptor 1)
- PLA2G1B (phospholipase A2 group IB)
- H2BC10 (H2B clustered histone 10)
- BPIFB1 (BPI fold containing family B member 1)
- IFNL2 (interferon lambda 2)
